Organism: Homo sapiens
Source: Harmonizome dataset HPO Gene-Disease Associations
Set type: phenotype
Association: gene-phenotype associations by mapping disease genes to disease phenotypes
Measurement: association by data aggregation

Genes (30):
- ABCC8 (ATP binding cassette subfamily C member 8)
- CDKL5 (cyclin dependent kinase like 5)
- STXBP1 (syntaxin binding protein 1)
- PLCB1 (phospholipase C beta 1)
- IER3IP1 (immediate early response 3 interacting protein 1)
- ARFGEF2 (ARF guanine nucleotide exchange factor 2)
- NEXMIF (neurite extension and migration factor)
- NF1 (neurofibromin 1)
- ERMARD (ER membrane associated RNA degradation)
- INS (insulin)
- SPTAN1 (spectrin alpha, non-erythrocytic 1)
- HCFC1 (host cell factor C1)
- UPB1 (beta-ureidopropionase 1)
- DOCK7 (dedicator of cytokinesis 7)
- ST3GAL3 (ST3 beta-galactoside alpha-2,3-sialyltransferase 3)
- GLYCTK (glycerate kinase)
- PHGDH (phosphoglycerate dehydrogenase)
- TUBB2A (tubulin beta 2A class IIa)
- ASNS (asparagine synthetase (glutamine-hydrolyzing))
- DOLK (dolichol kinase)
- KCNJ11 (potassium inwardly rectifying channel subfamily J member 11)
- GCK (glucokinase)
- ALG3 (ALG3 alpha-1,3- mannosyltransferase)
- GNAO1 (G protein subunit alpha o1)
- SLC35A2 (solute carrier family 35 member A2)
- PIGA (phosphatidylinositol glycan anchor biosynthesis class A)
- ARX (aristaless related homeobox)
- SETBP1 (SET binding protein 1)
- ROGDI (rogdi atypical leucine zipper)
- MED17 (mediator complex subunit 17)

Gene list: hypsarrhythmia
Hypsarrhythmia is abnormal interictal high amplitude waves and a background of irregular spikes. There is continuous (during wakefulness), high-amplitude (>200 Hz), generalized polymorphic slowing with no organized background and multifocal spikes demonstrated by electroencephalography (EEG). (Human Phenotype Ontology, HP_0002521)
Link: http://compbio.charite.de/hpoweb/showterm?id=HP:0002521
